adult dorsal posterior Ilp7 (female) neuron
Drosophila melanogaster, Alliance of Genome Resources curated wild-type expression

Female version of the adult dorsal posterior Ilp7 neuron. It is a glutamatergic motor neuron that innervates the oviduct (Castellanos et al., 2013). There are 4 of these neurons, in a dorsal cluster (Castellanos et al., 2013). Unlike the male version, this cell does not produce serotonin (Castellanos et al., 2013).

Identifier: FBbt:00047238
Synonyms: female-specific dorsal Ilp7 neuron
Parent terms: is a adult dorsal posterior Ilp7 neuron; is a secondary motor neuron; is a adult glutamatergic neuron; part of female organism

Genes expressed here (1):
- Ilp7 (Insulin-like peptide 7): (adult stage, in situ reporter) PMID:25373900
